Gene set: odontogenesis
Species: Danio rerio
Database: FishEnrichr library Phenotype GeneRIF Predicted zscore
Set type: genes predicted for the term from their co-expression with genes already linked to it

Genes (83):
- abcc6a (ATP binding cassette subfamily C member 6a)
- ajuba (ajuba LIM protein)
- alcamb (activated leukocyte cell adhesion molecule b)
- amotl2a (angiomotin like 2a)
- apela (apelin receptor early endogenous ligand)
- arf1 (ARF GTPase 1)
- arf5 (ADP-ribosylation factor 5)
- bmp2a (bone morphogenetic protein 2a)
- bms1 (BMS1 ribosome biogenesis factor)
- ccnd1 (cyclin D1)
- cdkn1ca (cyclin dependent kinase inhibitor 1Ca)
- cdx4 (caudal type homeobox 4)
- cemip2 (cell migration inducing hyaluronidase 2)
- col10a1a (collagen, type X, alpha 1a)
- creb3l2 (cAMP responsive element binding protein 3 like 2)
- cyp26a1 (cytochrome P450 family 26 subfamily A member 1)
- ddx39ab (DExD-box helicase 39Ab)
- dkc1 (dyskerin pseudouridine synthase 1)
- dld (deltaD)
- dlx3b (distal-less homeobox 3b)
- dvl2 (dishevelled segment polarity protein 2)
- elavl1a (ELAV like RNA binding protein 1a)
- entpd5a (ectonucleoside triphosphate diphosphohydrolase 5a)
- ephb4b (eph receptor B4b)
- etv4 (ETS variant transcription factor 4)
- fbl (fibrillarin rRNA 2'-O-methyltransferase)
- fgfr1a (fibroblast growth factor receptor 1a)
- foxi1 (forkhead box i1)
- fzd7a (frizzled class receptor 7a)
- fzd7b (frizzled class receptor 7b)
- gar1 (GAR1 ribonucleoprotein)
- gpc4 (glypican 4)
- hcfc1a (host cell factor C1a)
- hdac1 (histone deacetylase 1)
- her1 (hairy-related 1)
- her7 (hairy and enhancer of split related-7)
- her8a (hairy-related 8a)
- hes6 (hes family bHLH transcription factor 6)
- hspb1 (heat shock protein family B (small) member 1)
- id1 (inhibitor of DNA binding 1, HLH protein)
- igf2bp1 (insulin like growth factor 2 mRNA binding protein 1)
- ihhb (Indian hedgehog signaling molecule b)
- ism1 (isthmin 1)
- lamb1a (laminin subunit beta 1a)
- lfng (LFNG O-fucosylpeptide 3-beta-N-acetylglucosaminyltransferase)
- mespbb (mesoderm posterior bb)
- metap2b (methionyl aminopeptidase 2b)
- net1 (neuroepithelial cell transforming 1)
- nog1 (noggin 1)
- pard6gb (par-6 family cell polarity regulator gamma b)
- pes1 (pescadillo ribosomal biogenesis factor 1)
- plod1a (procollagen-lysine, 2-oxoglutarate 5-dioxygenase 1a)
- rac1a (Rac family small GTPase 1a)
- rarab (retinoic acid receptor, alpha b)
- rasl11b (RAS-like, family 11, member B)
- rbmx (RNA binding motif protein X-linked)
- ror2 (receptor tyrosine kinase-like orphan receptor 2)
- ryk (receptor like tyrosine kinase)
- sae1 (SUMO1 activating enzyme subunit 1)
- sec31a (SEC31 homolog A, COPII coat complex component)
- selenoh (selenoprotein H)
- sfrp1a (secreted frizzled-related protein 1a)
- shhb (sonic hedgehog signaling molecule b)
- slc43a1a (solute carrier family 43 member 1a)
- smarca4a (SWI/SNF related BAF chromatin remodeling complex subunit ATPase 4a)
- smo (smoothened, frizzled class receptor)
- snai1a (snail family zinc finger 1a)
- snu13b (SNU13 homolog, small nuclear ribonucleoprotein b (U4/U6.U5))
- sox3 (SRY-box transcription factor 3)
- sparc (secreted protein, acidic, cysteine-rich (osteonectin))
- ssrp1a (structure specific recognition protein 1a)
- tbx16 (T-box transcription factor 16)
- tbxta (T-box transcription factor Ta)
- tfap2c (transcription factor AP-2 gamma (activating enhancer binding protein 2 gamma))
- tp53 (tumor protein p53)
- tp63 (tumor protein p63)
- vangl2 (VANGL planar cell polarity protein 2)
- vox (ventral homeobox)
- wls (Wnt ligand secretion mediator)
- wnt5b (wingless-type MMTV integration site family, member 5b)
- yap1 (Yes1 associated transcriptional regulator)
- ybx1 (Y box binding protein 1)
- znf503 (zinc finger protein 503)
